migrasome
Xenopus tropicalis, Gene Ontology annotations

A vesicular organelle that forms on retraction fibers behind migrating cells and mediates the release of cytoplasmic contents during cell migration.

Identifier: GO:0140494
Parent terms: is a intracellular membrane-bounded organelle
Aspect: cellular component
Evidence codes: IBA biological aspect of ancestor

Genes annotated directly (1):
- epcip (exosomal polycystin 1 interacting protein): is active in, IBA
